# alpha-(1->3)-fucosyltransferase activity

Organism: Rattus norvegicus
Source: Gene Ontology annotations
Aspect: molecular function
Evidence codes: IBA biological aspect of ancestor; IDA direct assay; IEA electronic annotation; IMP mutant phenotype; ISO sequence orthology; ISS sequence or structural similarity

Catalysis of the transfer of an L-fucosyl group from GDP-beta-L-fucose to an acceptor molecule to form an alpha-(1->3) linkage.

Genes annotated directly (5):
- Fut4 (fucosyltransferase 4): enables, IDA PMID:9111142; IEA; ISO
- Fut7 (fucosyltransferase 7): enables, IMP PMID:16218937; ISS; IEA; ISO
- Fut9 (fucosyltransferase 9): enables, IEA; ISO
- Pofut3 (protein O-fucosyltransferase 3): enables, IEA; IBA; ISO
- Pofut4 (protein O-fucosyltransferase 4): enables, IEA; IBA

Identifier: GO:0046920
Synonyms: alpha(1,3)-fucosyltransferase activity; alpha-(1,3)-fucosyltransferase activity; alpha-1,3-fucosyltransferase activity
Parent terms: is a fucosyltransferase activity
Child terms with annotated genes: 4-galactosyl-N-acetylglucosaminide 3-alpha-L-fucosyltransferase activity (3)
